Gene list: HP_SPEECH_APRAXIA
Species: Homo sapiens
Database: MSigDB 2026.2.Hs, Human Phenotype Ontology
Description: Speech apraxia. A type of apraxia that is characterized by difficulty or inability to execute speech movements because of problems with coordination and motor problems, leading to incorrect articulation. An increase of errors with increasing word and phrase length may occur. [https://orcid.org/0000-0002-0736-9199]
Exact source: HP:0011098

Members (33):
- CHD1 (chromodomain helicase DNA binding protein 1)
- KICS2 (KICSTOR subunit 2)
- SLC6A8 (solute carrier family 6 member 8)
- CHD3 (chromodomain helicase DNA binding protein 3)
- POU4F1 (POU class 4 homeobox 1)
- MAPT (microtubule associated protein tau)
- FDXR (ferredoxin reductase)
- RAI1 (retinoic acid induced 1)
- UNC13A (unc-13 homolog A)
- KDM6B (lysine demethylase 6B)
- MED13 (mediator complex subunit 13)
- PTEN (phosphatase and tensin homolog)
- GALT (galactose-1-phosphate uridylyltransferase)
- SH2B1 (SH2B adaptor protein 1)
- SLC25A15 (solute carrier family 25 member 15)
- NONO (non-POU domain containing octamer binding)
- DMPK (DM1 protein kinase)
- STUB1 (STIP1 homology and U-box containing protein 1)
- PURA (purine rich element binding protein A)
- EBF3 (EBF transcription factor 3)
- FOXP1 (forkhead box P1)
- DLAT (dihydrolipoamide S-acetyltransferase)
- SRCAP (Snf2 related CREBBP activator protein)
- SRPX2 (sushi repeat containing protein X-linked 2)
- USP7 (ubiquitin specific peptidase 7)
- TRAPPC11 (trafficking protein particle complex subunit 11)
- PRKAR1B (protein kinase cAMP-dependent type I regulatory subunit beta)
- GRIN2A (glutamate ionotropic receptor NMDA type subunit 2A)
- FOXP2 (forkhead box P2)
- SPART (spartin)
- PACS1 (phosphofurin acidic cluster sorting protein 1)
- GALK1 (galactokinase 1)
- RNF135 (ring finger protein 135)
